TLE3 (TLE family member 3, transcriptional corepressor) (part 3 of 6)
Homo sapiens, GTRD 20.06

Method: at least one ChIP-seq meta-cluster of the factor in the promoter, -1000 to +100 bp from the transcription start site

Bound genes, continued:
FBXO11, PMPCA, ASTILCS, AL121890.4, AC106791.2, BEGAIN, ZNF557, EDEM3, XDH, ENSG00000224505, AL121583.1, LINC01229, CDH13-AS2, ENSG00000231170, ENSG00000263917, AC138932.2, FIRRM, BRI3BP, BCL2L2-PABPN1, ENSG00000227864, BOLA3-DT, CDK5RAP2, CYBC1, RN7SL738P, AL390294.1,
LYRM4, ENSG00000267166, MTLN, MIR4288, RNF213-AS1, SOX7, SLC25A39, DDX3X, MZT2B, OR51A2, ATP6V0D1, ENSG00000124593, PCBP1, KIF9, WDR13, TRIM56, SLC2A4RG, AC124069.1, NABP2, CCT3, LINC02453, MEX3D, ALK, ST18, FAM227B,
MAP3K3, TRGV7, TENM4-AS1, PCBP4, ERLNC1, ENSG00000271200, CDC42BPA, CASP10, MFSD1, PPP2R3A, BCAM, LINC02984, ENSG00000271486, ENSG00000227438, KLKP1, ENSG00000225689, HES4, PHRF1, AL139099.4, ATAT1, CLYBL, SMAP1, ENSG00000248337, RBFOX2, XPO1,
CCP110, RNU6-275P, LUCAT1, AP001363.2, KIFC2, SMG1P3, ENSG00000236514, AC008063.2, RNA5SP111, ZNHIT2, SDR16C6P, DDHD1-DT, MAFF, BUB1B, ROCK2, PITPNC1, MCAM, EEF1A2, FANCD2, PRICKLE2-AS3, LOC124904721, BCKDHA, UTP4, AC019209.2, RERG,
APLP1, TRIM58, MAP3K11, KRT16P1, CCDC88A, CITED4, DNAJC5B, EIF2S3, SELPLG, GPR148, C11orf58, ACOX2, RANBP10, APOL2, DLX3, SARM1, HCN3, AC108751.4, PLEC, LEMD1, KAZALD1-DT, TRGC2, CDC37L1, AC007463.1, PDLIM7,
ZNF581, OIP5-AS1, AC008268.1, ENSG00000253618, RAB27A, EPAS1, FGFR4, GAR1-DT, SLC2A9-AS1, TOGARAM2, ZMYM6, SLC44A2, FBXL8, LINC00210, ENSG00000272721, AC116036.2, EIF4E2, PDE4B, DUSP14, FOXN3, SEC24A, ENSG00000242552, BBS2, ANKRD23, BCL2L2,
LOC105371757, CAPN15, AIRIM, AC099343.2, KRT7-AS, FOXI3, ZNF721, ZNF280D, FNBP4, ENSG00000256283, ZDHHC14, ENSG00000270618, ENSG00000263809, LOC105369187, SGMS2, NPNT, SPTBN4, VWC2L, DEPDC1-AS1, PSME2, ZNF692-DT, NDUFS1, OSBPL10, BTRC, ENSG00000248286,
SRPRA, LINC02609, AL035409.1, PTPRG-AS1, MX1, AC004817.3, RASD1, HYAL3, AARS2, SLC2A5, MTARC1, AL157888.1, RNU6-652P, UQCRFS1-DT, LEPR, PRADC1, HLX-AS1, MARCHF7, MPP7, DMPK, RN7SL198P, TRPV2, PPM1K-DT, C14orf180, CTIF,
AC079336.1, AFG2B, RB1CC1, MANBA, Z99289.3, CRACR2B, WEE2-AS1, ENSG00000237138, NCOA4, C3orf38, MTNAP1, LINC01414, ENSG00000271100, TMBIM1, ENSG00000230212, CFB, DNAI1, RGL1, BCL11B, ENSG00000283147, RPL23AP5, AP001341.1, MIR495, DCAF13, CSTPP1,
GSK3B-DT, MAMDC2, ENSG00000257622, RNU1-23P, MIR4470, UBA5, WNT9A, RNF182, PPP1R42, ENSG00000235549, TPPP, GLB1, BRF2, UNC5A, PLS3, SF3B6, ENSG00000254275, ZNF767P, LOC112267992, RAB20, LINC01010, VWA5B2, TBC1D8-AS1, REPIN1, ASF1A,
NEK7, EPB41L5, LOC107984948, ENSG00000273639, ENSG00000228918, LINC03064, EBF4, TP53, CD47, ENSG00000257800, SMKR1, FAAP100, TTLL12, MAMDC2-AS1, AC027018.1, ENSG00000280050, NKPD1, CCDC40, AC015936.2, TDRD10, AIG1, CCDC107, ATOH8, SLC22A8, TFCP2L1,
ENSG00000258284, ENSG00000245322, PPP4R1, AC003685.1, CYP4F2, GSDMC, BCAT2, MIR548AX, STOM, SMARCD2, AC125494.3, TTK, IFI30, NOG, MTMR2, DYRK1A, SPECC1P2, LOC283299, TMEM63C, AZI2, EGLN2, RPL7AP80, GNE, ST6GALNAC3, ENSG00000260908,
IER5L, LOC105373888, AC002310.4, ZNF248, ENSG00000265428, LINC00862, GRIP1, TOM1L1, POP4, AGO3, FBF1, SETDB1, PARVA, IRS2, SH3BP4, ARHGAP10, AL589745.2, LINC01128, EBF1, ENSG00000216324, ANKRD36BP2, LOC124900267, FAM221A, SLC12A4, ATG16L2,
SCUBE1-AS1, DYNLRB2, C18orf32, SALRNA3, SHROOM3, PCBP3, LONRF3, ENSG00000231188, PECR, P2RX6, LOC124900432, ZHX3, AC093904.1, BAIAP2L1, ENSG00000271938, ENSG00000224550, ENSG00000234800, RNA5SP456, ENSG00000213295, TTC39B, LOC124900367, ELP2, PRPF31, ENSG00000226604, HTD2,
HIPK2, FABP5P3, MAF, AC008572.1, FHIP1B, SATB2, TSPAN9, AC062032.1, MTND1P19, ENSG00000248538, TTC9-DT, CCDC92B, BCAR1, COPS2, R3HDM2, ENSG00000273345, AC010271.2, FBN2, AC022182.1, HOOK1, NOTCH1, KHDC1-AS1, RNFT2, STK10, MIR6768,
RASSF6, ZBTB18, DPH7, CASP9, SLC35D4, PTPRG, TARDBPP2, RTTN, RNU6-505P, OR7E47P, SHPRH, AC079305.3, SNORD26, TACR1, PELP1-DT, NBPF11, ENSG00000280904, UQCRC1, ENSG00000235497, ENSG00000280151, AC104695.4, AP005242.3, ANTXRL, CERCAM, AC137936.1,
AC006435.1, IPO9-AS1, CBR4, CYRIB, TMEM14C, CRLS1, ENSG00000256632, PGR, AL445309.1, SCML2, AXL, CEP164, ENSG00000186448, AC087289.5, AP2S1, RIMS1, NHLRC3, DGKQ, CAPG, C1orf210, AC023509.3, ENTPD1-AS1, FAT3, TPD52L1, HSP90B1,
ENSG00000262660, CCNT1, ARHGAP24, ICE2, ZC3H10, LETM2, MAPDA, LOC105372480, KCNH8, MAP3K7, LINC01978, SRGAP2, PPOX, GOSR1, PPP2R3B, ARHGAP11A, PANK4, AC068831.6, ENSG00000224063, RNU2-8P, ENSG00000248807, EIF2AP2, ENSG00000272057, CILK1, NCAPG,
EXOSC3, JPX, SNRNP35, ENSG00000177173, PTPRQ, HCG27, PPP6R1, CDC37L1-DT, AMANZI, DYRK3, CHD4, TCHHL1, RPL3, INO80C, RNU6-864P, TRNAU1AP, ENSG00000233747, OLFML2A, ENSG00000251301, ENO3, RNFT1, KRABD2, NOL4L, ENSG00000258273, RNU6-360P,
HOXD9, DRG1, EFCAB13, TPK1, GNAZ, FAM3C, TTC33, AC009118.2, PDCD6, MAST1, RASA2-IT1, MTA2, MAP2K3, PTPN12, AC110792.3, AC079866.2, TAS2R1, DNAH17, NEURL2, RNA5SP324, ENSG00000253217, RNF183, AC007663.3, KIAA1328, AC103952.1,
ZDHHC21, OSCAR, ZNF324, PRKAR2B, POC1B-GALNT4, AL031710.2, UGT2B11, MRPL28, ENSG00000267422, ARHGAP8, AUP1, RNU6-1327P, RNF32, MCF2L2, ZNF770, SYMPK, LRRC56, UMODL1, MAPK6, CCDC88C-DT, TP53INP2, PTHLH, POMP, ENSG00000268750, DST,
AC016907.2, AC004917.1, WNT7B, SC5D, GTPBP1, LOC100130801, ENSG00000271177, SEMA3A, AP001107.5, NIPA1, ENSG00000249590, AL691482.3, LOC101928525, SLC22A23, GM2A, RNASEH2B, SRSF2, TJP3, ENSG00000241143, KLHL2, ATXN10, IGHEP1, LOC124900561, RN7SL688P, ENSG00000229946,
SLC19A1, NRDC, SLC35E2B, LY75, FNDC7, LINC00898, TRIM29, TNXB, KCTD20, TRAV9-2, WFDC2, SPATA31G1, LACTB2-AS1, NECTIN3, RAB11A, SECTM1, SBK2, SNAPIN, SLCO5A1-AS1, ENSG00000253401, PRSS2, SFT2D3, ENSG00000240751, AL121790.2, FOXO1,
R3HDM2-DT, MFSD2A, ENSG00000225720, NDST3, ENSG00000281676, AC099554.1, USP18, YJU2B, ENSG00000254692, RHCE, RPS20P25, ARPIN, RNU6-658P, PTPRN, UBA2, INSIG1-DT, DYRK4, ENSG00000258282, TSACC, ZNF267, NSMAF, RASL11A, ZNRF2, AP001437.1, ENSG00000258503,
RASAL2, NUDT18, TNIP2, HCAR3, ENSG00000260914, CLK4, AGAP1-IT1, C1orf167, AL135905.1, ENSG00000280198, CYP1B1-AS1, AKT2, RNA5SP18, PRDX5, CDK9, ENSG00000250118, GRAMD1B, ENSG00000226859, PDZRN3-AS1, PHLPP1, ATRN, ENSG00000280129, ENSG00000259347, AC005224.1, MATN3,
ATP2A3, OTX2, EPHA1, TOB1-AS1, AGT, IMPA1, LINC01159, ENSG00000241255, ABCA3, CHRAC1, ENSG00000235083, PLEKHA3, LOC105373496, SOCS4, CACTIN-AS1, SCAMP5, PALS1, ENSG00000231004, TMC5, SEPTIN9, POLDIP2, BCL2, TENM3, ENSG00000253879, PRMT2IP,
ENSG00000230192, ITIH4, ZNFX1, COQ5, NUP93, N4BP2L2, ENSG00000249069, PNKD, ENSG00000255508, AIRE, MTCO3P12, AC091979.2, SP110, ENSG00000245330, ATP8B4, TMEM158, ETS1-AS1, ENSG00000233349, TTLL11, ENSG00000235489, ATXN7, FAM222A-AS1, ZNF362, AC008443.4, ARNT2,
ARMC12, NRAD1, TPI1P2, ENSG00000259562, FTSJ3, AHCYL2, ENSG00000235522, PEX10, IFT88, IQGAP2, ENSG00000214900, ENSG00000276302, MIR584, NFKBID, OGFOD3, CFDP1, ENSG00000270861, PRR5L, GLYCTK, CEP152, ZNF383, ENSG00000184220, CLEC3B, MIR5093, LOC124901405,
OVOS2P, EPIC1, HMGB1P36, PTPRO, MDC1, ENSG00000278863, PELATON, DBN1, ACTG1, AL031432.3, AL160313.1, CNTNAP2, MBTPS2, CT69, ENSG00000266969, CNR1, GATA3-AS1, LINC02688, ATP13A5, GLI3, AC110800.1, APOBEC3B, PRICKLE4, AF279873.3, IFT172,
ENSG00000250529, ENSG00000256206, CES4A, ENSG00000278988, ENSG00000258623, MIR3622B, RN7SL272P, ZNF276, LINC01559, HERPUD2, CASZ1, BDKRB2, XIAPP1, LINC02614, ENSG00000241411, AC079305.1, AC097478.2, ANKRD24, CEACAM16-AS1, FLVCR1-DT, PTPRC, MLXIP, LINC01089, MTSS2, MIR3188,
KPNA6, GYG2, SLC25A19, RNF145, MCTS1, ENSG00000269145, MTMR12, LY6E, ENSG00000268186, GADD45G, ARHGEF7, MATR3, PPP1R11, AC100872.2, FAM227A, ENSG00000271888, ENSG00000273049, USP41P, PTMS, LRRC40, LOC93429, WASF1, SLITRK5, CTDSP2, HPS1,
FIS1, MIR4727, AHR, AC010883.1, AC051649.1, WDR76, TFF3, NDUFB7, LINC02941, ENSG00000269921, RDH11, ARRDC3-AS1, SMPD1, AL136298.1, NTN1, AC098934.4, AC132872.1, RAB11B-AS1, TTLL3, CC2D2A, DZIP1, GJA5, HARBI1, SHCBP1L, CDK16,
CIC, CHPT1, RNU4-1, RBM34, CCNC, ENSG00000270269, ENSG00000258653, TRAK1, AC009478.1, AMER1, SLFN13, LINC00602, MCOLN2, ANXA2R, MAPKAP1, HEG1, SH2D4A, REN, ATP5MC1, LMBRD2, LOC124904695, ENSG00000223804, FGFBP3, ENSG00000230046, AC004706.1,
AL139246.4, AC073046.1, LRCH4, MIR4503, SCGB3A2, AC120498.9, MVK, EIF2AK2, CBX3, ENSG00000126861, SBNO2, MIR210HG, SLC25A44, ZNF335, ZFP57, ENSG00000272662, SERPINA1, BMPR1AP1, HSH2D, ESPN, EIF3E, FAM241B, NAV2-AS4, NADSYN1, REPS2,
BCL3, AP1G1, ENSG00000225046, ATXN7L2, RHOBTB2, KMO, RNU5B-1, ENSG00000228737, AMPD2, DOCK7-DT, RPGR, LINC01992, AL645941.1, PPM1A, VIM, NECTIN4, RNU6-243P, ENSG00000254367, FAM181A-AS1, NUP42, TECPR1, LRRC37A5P, RNU6-490P, ENSG00000235021, ADAMTS18,
TMEM91, CD163L1, RFK, AC005549.1, SAMD4A, AC008686.1, CSNK1A1, MARK2P13, SLC25A4, ENSG00000258665, ENSG00000271500, PHAF1, ATP13A1, FRY, MGAT2, DDX59, ZCCHC2, FER1L4, NCAM1-AS2, IPO9, DYNLL1, SAP18, PFKFB3-AS1, HMX3, ENSG00000144455,
SUMO2P19, ZCCHC7, ENSG00000253348, RRAS, MPIG6B, MIR3649, LOC127814295, KDM7A-DT, AC008763.1, PRDM11, DDB2, RNU6-180P, NDUFB2, MRPS33, FHL1, CCDC24, AC015878.2, ABCC8, MED9, ZNF33A, B3GALNT1, LGI1, ENSG00000234177, LARP1, ZNF425,
CBLB, KCNQ1OT1, ENSG00000227177, SLC25A20, DIP2C, ARHGAP15, CACNA1D, ENSG00000250622, AL080317.1, GMDS, TVP23B, RELCH, TMCC3, RNU7-8P, PRDM8, AC254633.1, HABP2, STX17, POLR2B, LINC01275, AL353581.1, ZNRD2, FAM110C, AREL1, VCF2,
MTND6P5, ZMYM4, INHBA, GPKOW, NLRX1, MTCO1P51, AC068594.1, AL355076.2, AL132712.1, MIR4710, KIF6, AL022318.1, AP005264.1, PRG4, ENSG00000233275, AP1S2, MT1X, CEP55, AOPEP, DNAJC7, ENSG00000159216, ENSG00000259750, ENSG00000231154, UBR2, ZSCAN23,
RC3H1-DT, SLC15A2, AC117462.1, ARID4B, ATL1, UBC, CRISP3, BASP1, NELFE, CBY1, PFN2, L2HGDH, ENSG00000251670, MIR4661, ENSG00000224614, LINC03100, TRIM45, RNASEL, LOC102723878, RBCK1, ATF7-NPFF, C5orf63, NEK3, AP005329.3, LOC101929408,
NAT10, GNL3, ARVCF, ENSG00000265168, ZFP3-DT, KIF13A, ENSG00000237276, DNAJC6, TEX30, SFI1, SNORA13, ENSG00000279758, MIR4681, LINC02052, AC017104.1, RPS27AP2, NR2F1, BEST1, ITGA5, NRP2, CLDN5, ARHGAP32, POLR2L, RUFY1, DAP3,
LOC101928253, C15orf40, LINC02511, MUC6, ENSG00000226702, EAF2, ELOCP18, CA8, XXYLT1, AC116025.2, DSCC1, ENSG00000116652, UBE2J2, SCAND3-AS1, PANK1-AS1, CAMLG, TENM4, AC073957.1, AC100835.1, HGH1, RNU6-306P, AL590666.1, MTMR11, MFN2, RPL21P42,
PLEKHA2, STKLD1, CCDC192, IGF1R, TCEA3, CHST4, CASD1, AL359636.1, FRG1BP, CFAP90, NFKBIZ, ENSG00000248996, AL031595.2, GRIN2B, AC010969.1, RNA5-8SP4, CEP131, FOXP4-AS1, AGXT, ENSG00000250727, AC111198.1, ZBTB10, AC100791.1, ZNF649-AS1, RHOD,
IP6K2, SLC1A4, GPR156, AC090971.5, AC079070.1, DNAH3, AC138932.5, COL4A2, LOC101927410, ATP6V1C2, KLK10, GFOD1, AC021713.1, LINC02352, AC020978.4, DCLK1, ISCU, ENSG00000225416, MYMK, SNORD114-28, GCLC, RIN3, CDH3-AS1, AC092171.4, PTGS2,
IRF2, AC009097.4, NAT9, PTPRH, LINC01293, CFI, ZNF750, PRDX3, ENSG00000249599, LOC124904686, ENSG00000258404, PDXP, MICAL1, RNU6-426P, AF213884.3, ENSG00000232725, ENTR1, DGUOK, ENSG00000233860, SYT12, SP5, AC008574.1, HIGD1AP13, CSPG4, CDKN1B,
SAT1, INTS5, CEACAM22P, HAUS7, ARHGEF17-AS1, MIR6853, TMEM175, AC073878.2, RNU6-497P, ENSG00000259641, KCP, ENSG00000229782, TRGV9, GJA3, ZSWIM6, ENSG00000228589, HACL2, ZNF184, ENSG00000280362, ENSG00000273154, CISD2, BTBD8, PIK3AP1, AL355994.3, LAMC1,
PUS7L, AC008147.1, SPATA7, DOCK7, ZNF621, UTS2B, EDN1, NBEA, SDC4, ENSG00000256987, TMED1, ENSG00000223403, EFHD2, ENSG00000250750, PNPLA7, GPN1, AC117498.1, PANX1, MIR548AL, ENSG00000259669, VGLL3, CDK6, ENSG00000268744, NCKAP5-AS2, CKAP2L,
AC078846.1, ENSG00000260874, LPIN2, ENSG00000241202, ADGRB2, KLHDC2, ENSG00000238220, TEX2, RRAS2, LINC02981, LOC124902439, BAIAP2, PHTF1, ILRUN, RNU6-1106P, HLA-DOB, ENSG00000247311, ENSG00000279427, ENSG00000276185, FILIP1L, FUNDC2, AC243960.3, LINC01350, CAPN13, NCF4,
SCN5A, MIR3912, RNU6-774P, LINC00467, MOSMO, IGHV3-29, RBM42, TAB1, TRIM46, RPS15AP29, LPAR2, MIR4505, SRPRB, GLYR1, REV1, PRDM4, RPL18A, RNA5SP425, ENSG00000132204, AC115102.1, DENND5B-AS1, MAIP1, WFDC13, OPA1, ENSG00000258989,
LOC124900439, ARPP21, MLH1, LINC01342, SNORD55, SRSF9, EIF1AX, LRRC59, ARL6IP6, ANXA9, CBX7, ENSG00000258957, SNAPC2, LOC105379342, ENPP1, ENSG00000224361, DDX5P1, CLP1, MEDAG, ZNF57, RPS2P37, PPP1R12C, INPP5J, SNX24, MIR7160,
ECE2, GXYLT2, NUP58, ANKRD40, RN7SKP134, STC1, PLCH1, CD274, BCS1L, THAP9-AS1, CYP19A1, FAM178B, ZNF575, MUC15, AC125603.1, LINC02777, ENSG00000259687, NEK6, SYCE1L, BBOF1, SREBF2, DCTN2, VIRMA, C1QTNF1, ADAMTSL4,
KLHL36, MIR4259, AL121970.1, ENSG00000212127, LIPE, ATP2B4, SCML1, SLC12A8, TTC9C, MS4A5, CHD2, ZSWIM4, LRIG3, GRM7-AS3, IFITM1, PPEF1-AS1, LOC124904546, PHKB, RPL23A, PIP5KL1, AC093072.1, ENSG00000262304, DKK2-AS2, HS6ST3, PDXK,
TFAP4, SPATA18, MAP4K5, GNG2, MPHOSPH8, ENSG00000234233, CFAP45, PAX5, ENSG00000250762, DOCK9, TXNRD2, KCNJ16, MTX1, SPOCD1, AC015912.1, TLN1, ENTPD2, AL513320.1, TXNDC16, ZNF501, ATP2B1-AS1, AAGAB, JMJD4, ENSG00000223774, FASTKD1,
NAA10, TMEM131, HECW2, TICAM2, FOXC1, TMEM45A, ASPA, GABRP, PDCD6IP, AC003666.1, LGALSL, FMO5, BCL10, BNIP1, CDH24, GPR37, RPL7AP11, LOC101929488, GCNT2, ANGPTL3, DUSP21, PPBPP1, MMP20, TNRC6B, ZSCAN16,
TNPO1, LINC01778, AP001172.1, FMO4, AC025437.5, PEPD, ENSG00000259424, IPO13, PPCDC, JPH1, ENSG00000240429, CCNI, RPL7AP47, FBXW5, PON2, RNU6-1039P, LOC101927344, ZNF444, AL731575.1, ENSG00000275839, POLR1A, RCHY1, LINC01582, TTLL8, AC006449.2,
TJAP1, WARS1P1, ENSG00000249540, KCNJ11, MRPS2, TRIM6-TRIM34, PPIL3, CANX, SLC27A6, TAFA2, DPY19L4, LARP4B, DDX41, ENSG00000254610, MAP2K6, IQCE, ENSG00000063587, RNU7-84P, PIK3C2G, KRABD3, EDDM13, RSU1, TRAF7, LOC124907878, ALOX12,
SNORD13, AC008164.1, MIR1302-3, AL008721.2, C12orf57, HCP5, AKR1B1, ENSG00000258539, UBE2L5, USP44, TEX10, MDP1, ENSG00000213137, LAPTM4B, OSBPL1A, PCSK5, ENSG00000239969, RAD51B, SPATA2, ENSG00000255790, LOC124904242, GNPNAT1, EPCIP-AS1, DLG3, AIF1,
BCAS4, SSH3, RRP8, MUC12-AS1, SNHG17, UPP1, TULP4, ENSG00000248925, FAP, XIAP, NLGN1, ENSG00000179420, CMKLR2, ZFP64, TSPAN5, DAZAP1, ADAM19-AS1, Z99943.1, ABHD13, ENSG00000255968, ENSG00000277981, ENSG00000232912, MIR924HG, ENSG00000243402, H2BC6,
VCF1, GLO1, ST7L, LCP1, SLC15A3, MARK2P19, RAD50, KRT18P1, RNA5SP160, MAPK8, MTND4LP26, TMEM203, RING1, SRP54, LINC01775, FAM3B, CCAR1, IFT46, SNORA63, UBXN1, MRPS9-AS1, ABTB2, ENSG00000283533, ALAS1, FGF12,
CRB1, COL11A2, KCNAB1, SAG, BHLHE22-AS1, ENSG00000188280, ADAM2, PTPRK, SIRPA, SYN1, SEMA4C, ENSG00000232743, NRGN, PFN4, AC026803.2, TINCR, STAG2, GUCY1B2, CSRNP1, AC027307.1, USP48, LINC01635, ARMH3, AP2M1, ENSG00000231102,
ENSG00000269460, AC073508.3, HS1BP3-IT1, MIR1249, FAM156A, ZNF286A, RABGAP1L-AS1, RBM14-RBM4, COPS9, EFHC1, RBM33, YIPF6, CABIN1, NSMCE2, TMEM80, ELL2, DVL3, ZNHIT3, F3, LTK, TMC4, PRRG1, TBXAS1, ZFAND3, TMEM205,
CXXC1P1, SEPTIN7, PTGER2, LINC02790, C1QTNF1-AS1, UEVLD, LMNB1-DT, ENSG00000248444, ISCA2, UNKL, SCLT1, AC023421.2, SNAP25, DNAJC17, LARP4, ENSG00000223485, CTSB, PHEX, LOC100422189, AC073283.2, USH1G, OR8J2, RIMS2, CDK11A, MFN1,
BOC, IGDCC3, PDYN-AS1, ENSG00000249950, LCEP1, GIT2, UQCRC2, ENSG00000260608, ERP29, AKAP10, RN7SKP110, IRF3, RTP2, FRMD4B, PKD1L2, MED8, AC244453.2, ENSG00000215878, AC007496.2, CPLANE2, PRPSAP1, S100A16, ENSG00000267475, MIR1915, ZNF792,
ADGRF1, SNRPA1-DT, NPIPB8, TK2, DKK2, AL135902.2, AL358613.2, LINC01411, SDR42E1P2, TYRP1, E2F4, ZSWIM2, COPS8, RASSF8, IFI44, DIS3L-AS1, ATG14, SYTL2, UCA1, GREB1L-DT, DUSP8, OR51A7, PPP1R12B, LRRC36, ENSG00000277108,
GYS1, AC053503.5, PSAP, EOGT, FAM81A, LINC02997, ARID5A, ENSG00000233529, RGS22, FPR1, ENSG00000251011, PDE11A, FMNL3, NCOA3, SGO1, MYCNUT, WDR70, C2CD2, ENSG00000230098, SRA1, RRBP1P1, BATF, CYTH4, ERCC4, RN7SL144P,
HAPSTR2, ENSG00000137843, PTPRN2, PIWIL1, ADD2, ZDHHC16, ATG13, PCIF1, RPL34P26, GUK1, GMFB, KCND2, RMI2, WWC2, PDLIM5, C8orf34, OAZ3, E2F3, VPS11, C6orf62, BRIP1, LOC124903852, SEPTIN12, EEF1A1P25, PYCR2,
WRNIP1, TENT2, SCPEP1, SLC23A2, KCNK2, ENSG00000244560, RFTN1, GRM4, THOC6, HAS3, LAS1L, SLC9B2, ASAH2B, PPBPP2, HTATSF1, ENSG00000226540, FBP1, LOC105375992, VTRNA1-3, RAET1L, MDGA1, KLF5, FBXO39, C12orf76, SLX4IP,
CACNA2D1, NAA16, CDC20B, CAV2, GPCPD1, IFI16, ENSG00000274321, LINC02593, NDUFC1, SLC12A1, ENSG00000232756, RNU1-55P, EGF, FABP6, PIR, SATB1, ZNF507, PAQR3, OFD1, RNA5SP276, AL352984.1, ANKRD46, ANKEF1, TRPS1, ENSG00000230731,
ZNF84, COA6, GMPPA, HBA1, MIR4492, ZNF264, RNU6ATAC39P, SGCB, AC034223.1, SHARPIN, ATXN7L1, ENSG00000257065, AC068295.1, NTN4, AC105105.2, MIR2276, UGCG, ENSG00000234282, SLC25A30, NKAPD1, TFE3, MRPS31, DNAJC13, UBE3C, FAM89B,
LOC105377329, KCTD12, CD300LG, STAT5B, ZNF71, FAM193B, CFAP73, DACT3-AS1, MTHFD2, IL6ST, AC123768.2, MEOX1, AP001412.1, AC135050.5, METTL1, MEAK7, ENSG00000266604, TMA16, ACP7, AC010401.1, AC007656.2, ENSG00000279752, EBP, AC012081.1, AC006357.1,
RGS3, ENSG00000241991, STUB1, SLC25A21, MYOM1, AC121761.2, RASGEF1B, DOCK11, SEC14L1, F7, SLC36A1, ALS2, CIBAR1-DT, PICSAR, LGALS8, LSP1, SI, RBBP6, ENSG00000244153, LOC105370047, OPLAH, CLCF1, LINC00867, RNF14, FGFBP2,
LPGAT1, TSNAXIP1, RFX3, ETFA, LYNX1, CRKL, MAPT, ENSG00000260927, TMIGD3, HOXC12, SLC39A9, FBH1, SEMA6B, GPAT4, AKAP1, DPYD, DEF8, PLP2, ITPKC, CDKN2AIP, LIG4, VNN3P, NAA40, CFLAR, CCDC14,
HMGA2-AS1, GLRB, LYRM9, SNORD54, ZNF521, KCNQ1, SH2B2, WDR35, FOXB1, USF2, ENSG00000259786, FARS2, PSMA6, POU6F1, IGLV9-49, UBE2G1, ENSG00000197182, Z93930.3, TP73, SPIN4, LNX1-AS2, ENSG00000255819, CAPRIN1, MICU2, CCDC62,
DHRS13, ENSG00000231409, RNU4-67P, PRNP, EVA1C, ENSG00000205625, YWHAZ, EXOSC7, ENSG00000271099, ENSG00000279699, AATBC, C1QTNF6, ENSG00000226396, RN7SL494P, PABPC1, ENSG00000260803, CBX2, LOC100420845, LOC107985535, MIR4733HG, ITGAV, DUSP6, ENSG00000243680, PCOLCE2, DLX1,
TOPBP1, CLCN3, MTCYBP23, AC132825.3, ENSG00000214288, AC068987.3, LCA5L, TAF1A-AS1, ENSG00000246334, AC087235.2, SAMD13, MEF2C, MTHFD2L, ZSCAN9, HMGB3P27, SSR1P2, CNTRL, PXN, CEP192, ENSG00000275613, ENSG00000226510, SLC46A2, YIPF4, TBC1D4, POPDC3,
FOXP2, BLVRB, SLC39A13-AS1, THUMPD3, NAMPT-AS1, LINC02709, HEPN1, HDIP1, BZW1-AS1, ENSG00000233318, SLC16A1, GPM6A, ACAN, DCBLD2, C1orf52, FAM234B, LMNA, AC022634.2, ENSG00000220804, ENSG00000232352, LGALS9, AL359878.1, HSPD1, ENSG00000274430, TRIM3,
RNU6-728P, HOXA10, NIN, ENSG00000229092, TRAF1, PRKN, RPL11, DGCR6L, IDH3A, RGS9, ENTPD3-AS1, TUBAP11, PRDM10, ENSG00000259288, ENSG00000256904, PERP, ENSG00000254929, AC021594.2, TRMT9B, LOC100130602, PTPRC-AS1, AL031670.1, AC109462.1, ENSG00000220378, BFSP1,
EPS15, SPINK6, DCBLD1, ENSG00000258829, IGFL2, AC135371.1, EOLA1, SAMD5, MSL3P1, TFAP2D, ENSG00000256514, ENSG00000279378, JSRP1, AC025187.1, PSMD14-DT, MYLK, CREBBP, HMGCR, PLAA, ENSG00000279789, TEN1, SAMD10, BRD4, NHERF2, IRX1,
MXRA7, FERMT2, CYP4F12, MLPH, LDLRAD4, FAM162B, GREM2, CALCR, TACC1, ADPGK, MANSC1, ZNF32, PAMR1, HNRNPK, PHB1, SYTL3, LCN2, USP34, ZNF592, POLR3E, ADGB, PIGC, AC025271.3, AL139383.1, FLG2,
ENSG00000279635, FTL, PHLDA1, AP000879.2, RN7SKP212, ENSG00000227813, RSPO2, DNAH14, ENSG00000227515, R3HCC1, FAM110A, TAB2, COQ6, RPL26P8, IGSF21, LOC124900414, MAPK1IP1L, GRIK3, ENSG00000279164, ALAD, MIR193BHG, PREX1, ISOC1, MYL12B, CDC42SE1,
EML6, LSG1, ENSG00000248471, ENSG00000258130, MT-ND6, CALCRL, UBA6, DPF1, CFAP46, ZBTB11-AS1, RNF223, SFRP4, MRPL19, SOD1, AC010735.2, MID1IP1, LINC00323, TFAP2B, EMC3, AC099811.5, LINC03093, AC010201.1, ISLR2, LINC00680, ATF6,
MIR6860, NBPF14, FBXO42, ETHE1, ENSG00000256769, LIFR, P4HA2, AC025423.1, IGSF3, ZBTB42, ATF6-DT, STOX1, LINC01592, ATAD5, PTPN9, NSUN7, CCNYL7, AL512625.2, LARGE1, PTGR3, HADHA, SACM1L, ENSG00000258082, SLC25A5, LYST,
MVD, LINC01270, NBPF19, FRAT2, REPS1, PKD1P6, IFNG-AS1, DGKG, FAXDC2, ENSG00000224087, SP1, APP, NEO1, LINC01013, RHOBTB2-AS1, SNAP29, RPL19, TAF3, WDR19, AC135388.1, LINC01944, ALOX5AP, HCAR2, HOPX, ENPP2,
NUP210L, STYXL2, MISP3, ENSG00000202360, RAB3D, NT5DC3, EPDR1, CWC25, ENSG00000204860, SEC62, ENSG00000253784, KLHL5, ENSG00000237945, SCAF11, ZNF852, ENSG00000233780, SCAND1, DHTKD1, SLC4A5, TLCD1, TRMT2A, RPAP1, GRAMD2B, SNHG4, TM4SF19-AS1,
ENSG00000250282, STAT6, MIR3921, ENSG00000273734, LEPROTL1, ISX, TRAM2-AS1, ENSG00000251587, SYP, GCHFR, ENSG00000279692, PPP2R2D, DUT, ENSG00000255669, TSPAN1, TSC22D4, ZNF213-AS1, USP24, LINC02276, WNT6, RSBN1L, THEM4, TMEM192, AC244034.2, XYLT2,
AC022509.3, SEPSECS, ENSG00000254255, EGFR, TBL1XR1, RNASEH1, ENSG00000273812, D2HGDH, CYP1D1P, ZNF579, RASGEF1C, SUPT4H1, KLF11, PXDNL, RN7SL375P, MAPK9, LIMK1, MIRLET7I, RIF1, DAG1, SRRM2-AS1, AL137856.1, CETN3-AS1, AL358472.4, LONRF1,
PITX1, SLC20A2, AL392086.1, MYPN, APH1B, NACA, AC135048.2, GTF2H4, LRWD1, FAM228B, PBX2, CIART, RPL10P11, RRP1B, SNTB1, CTSA, CCDC59, ENSG00000272192, DMAP1, ENSG00000254091, PRPF39, CEMP1, TENM2, SRP14P4, ENSG00000234789,
LINC01331, ABCA1, WDR43, PRRT4, SEMA5B, ENSG00000253395, RRP15, FAM86JP, ZNF16, ENSG00000273217, HDDC2, STARD13, PSME4, AC012307.1, LOC101929566, RNA5SP432, HPS3, DANCR, HSPB1, ARMCX4, CCND3, SFTPD, AL031429.2, ZNF280C, TMEM25,
AL139120.1, ENSG00000271064, BMF, AL450468.2, ENSG00000249495, KLHL25P1, CYP1B1, ENSG00000202260, AC093627.7, AEN, PPIF, LOC102723413, GOLGA8B, GRWD1, AC093843.1, ENSG00000279862, AL157414.1, OGN, RGPD8, CCDC97, ENSG00000260479, ZFP36L1, ENSG00000236164, ENSG00000244619, TNFAIP8,
NME1, ENSG00000233047, ENSG00000226445, KNSTRN, U2SURP-AS1, RNU6-107P, SIRT1, GEMIN2, SLC68A1, MATK, CHMP2A, PARN, ZDHHC23, LOC124900402, AL354861.3, NCKAP1, UGDH-AS1, PSMC4, ASCC3, SPTSSA, BRINP3, TRAJ29, CRIM1-DT, ENSG00000271430, STARD13-AS,
NABP1, KCTD6, ASS1, RILP, EXOC1, ENSG00000280734, ZDHHC4, AC099518.6, NAA38, CACNG2, TTLL7, CENPH, RN7SL443P, DNLZ, SGTB, PINX1, PTPRB, CLIP4, DCAF10, NSA2, PDSS1, S100A2, ENSG00000249129, LINC01829, AC091173.1,
LBR, MYADM, HECTD3, RNU7-35P, BICD1-AS1, ENSG00000244573, ENSG00000279673, CCDC86, C11orf68, AC020910.5, ENSG00000260565, PLBD2, PDE1B, FAM186A, ZFP1, SLC18B1, WDR91, MTCL1, SYT7, MIR4251, ZNF84-DT, ENSG00000224032, HSD52, GDI1, UBAP1L,
MFAP4, ENSG00000145075, ENSG00000255507, PPARA, ENSG00000130703, TAPT1, TKFC, G3BP2, AC242426.3, SRI, FBXL12, ADRA1B, ENSG00000232455, PFDN4P1, STEAP3, ENSG00000278388, BMI1P1, BEND5, NDUFC2, CYP20A1, ACYP2, DLG2, PDP2, NEURL3, SPINT3,
HIPK1, RNU6-972P, KCNJ10, GOLGA3, AK5, EPRS1, STMN3, KRT15, PIK3R2, PLEKHG2, C12orf75, LOC124900236, ENSG00000257683, CRACD, ENSG00000241636, ENSG00000158747, DEDD, SKIDA1, ZNF85, RNU6-117P, PHC2, ENSG00000272894, IFITM10, DNAH8, CETN3,
RPIA, ENSG00000257488, DKK4, RAD51D, RPL4P5, ARL16, FGB, AC006026.3, PPM1K, CHST12, UROD, KLRD1, GPR87, STING1, KLHL17, ENSG00000242602, LRP1B, HPX, ZBTB7A, AL136164.4, HOXA1, DIO1, EIF1, PAFAH1B2, WTAP,
Z97192.1, SMG8, SCARNA2, KRT7, MGAT4B, NR4A1, AP3B1, MPP1, AP000355.1, DTNA, SYT5, MICOS13, NSUN6, SRSF11, AGPAT5, KMT5C, NUP54, LINC02389, AC007993.2, VAV2, MAFTRR, TNKS2-DT, TSPYL4, HLA-DQB2, DPCD,
SPINK9, SLC1A1, CYP2C8, AC018521.3, AC126696.1, WRAP53, DSG1-AS1, ENSG00000215464, ENSG00000257921, RNU6-1292P, KANK2, ENSG00000257896, PDE4D, ENSG00000248740, SACK1D, TRAV5, PSMD6, EIF2AK1, UNC5B, CDK19, ILK, TTLL6, CD180, THNSL1, AQP5-AS1,
TXNRD1-AS1, DCTN1, SNORA24, BMS1P4-AGAP5, RNU6-1213P, ENSG00000267426, FANCE, ALDH18A1, IRAK4, ENSG00000253477, MASP1, RNF212, LAD1, AC127496.4, ANK1, LHFPL3, E2F6, ATP6V1B1, XKR4-AS1, ENSG00000280351, AC000123.1, MOSPD2, PAEP, LZIC, DCAF17
